Gene list: Quinolinic Acid
Species: Homo sapiens
Database: Harmonizome dataset CTD Gene-Chemical Interactions
Description: A pyridinedicarboxylic acid that is pyridine substituted by carboxy groups at positions 2 and 3. It is a metabolite of tryptophan. (Chemical Entities of Biological Interest Ontology, CHEBI_16675)
Link: http://ctdbase.org/detail.go?type=chem&acc=D017378
Set type: chemical
Association: gene-chemical associations by manual literature curation
Measurement: association by literature curation

Genes (11):
- ACMSD (aminocarboxymuconate semialdehyde decarboxylase)
- CAT (catalase)
- CHAT (choline O-acetyltransferase)
- CP (ceruloplasmin)
- DRD1 (dopamine receptor D1)
- DRD2 (dopamine receptor D2)
- FGF1 (fibroblast growth factor 1)
- RGS2 (regulator of G protein signaling 2)
- SLC6A3 (solute carrier family 6 member 3)
- SOD1 (superoxide dismutase 1)
- TNF (tumor necrosis factor)
